# substance K receptor activity

Organism: Mus musculus
Source: Gene Ontology annotations
Aspect: molecular function
Evidence codes: IBA biological aspect of ancestor; IEA electronic annotation; ISO sequence orthology

Combining with substance K, the peptide His-Lys-Thr-Asp-Ser-Phe-Val-Gly-Leu-Met, to initiate a change in cell activity.

Genes annotated directly (1):
- Tacr2 (tachykinin receptor 2): enables, IBA; ISO; IEA

Identifier: GO:0016497
Synonyms: neurokinin A receptor activity; neuromedin L receptor activity
Parent terms: is a tachykinin receptor activity
